Gene set: Norovirus Hu/GII.3/HK71/1978/CHN 3C-like protease (gene: POL)
Species: Homo sapiens
Database: Enrichr library Virus-Host PPI P-HIPSTer 2020
Set type: human proteins that interact, or are predicted to interact, with a virus or viral protein
Resource: http://phipster.org/

Genes (24):
- ABL1 (ABL proto-oncogene 1, non-receptor tyrosine kinase)
- APP (amyloid beta precursor protein)
- ATM (ATM serine/threonine kinase)
- BRCA1 (BRCA1 DNA repair associated)
- CALR (calreticulin)
- EP300 (EP300 lysine acetyltransferase)
- GRB2 (growth factor receptor bound protein 2)
- HSP90AA1 (heat shock protein 90 alpha family class A member 1)
- HSP90AB1 (heat shock protein 90 alpha family class B member 1)
- SFN (stratifin)
- SQSTM1 (sequestosome 1)
- SRC (SRC proto-oncogene, non-receptor tyrosine kinase)
- STAT1 (signal transducer and activator of transcription 1)
- STAT3 (signal transducer and activator of transcription 3)
- TAP2 (transporter 2, ATP binding cassette subfamily B member)
- TP53 (tumor protein p53)
- TRAF2 (TNF receptor associated factor 2)
- VCP (valosin containing protein)
- YWHAB (tyrosine 3-monooxygenase/tryptophan 5-monooxygenase activation protein beta)
- YWHAE (tyrosine 3-monooxygenase/tryptophan 5-monooxygenase activation protein epsilon)
- YWHAG (tyrosine 3-monooxygenase/tryptophan 5-monooxygenase activation protein gamma)
- YWHAH (tyrosine 3-monooxygenase/tryptophan 5-monooxygenase activation protein eta)
- YWHAQ (tyrosine 3-monooxygenase/tryptophan 5-monooxygenase activation protein theta)
- YWHAZ (tyrosine 3-monooxygenase/tryptophan 5-monooxygenase activation protein zeta)
